heat shock protein binding
Pseudomonas aeruginosa PAO1, Gene Ontology annotations

Binding to a heat shock protein, a protein synthesized or activated in response to heat shock.

Identifier: GO:0031072
Parent terms: is a protein binding
Aspect: molecular function
Evidence codes: IBA biological aspect of ancestor; IEA electronic annotation

Genes annotated directly (3):
- dnaJ (molecular chaperone DnaJ): enables, IEA
- dnaK (molecular chaperone DnaK): enables, IBA
- hscA (chaperone protein HscA): enables, IBA
